GOBP_PLATELET_DEGRANULATION
Homo sapiens, MSigDB 2026.2.Hs, GO biological process

platelet degranulation

Exact source: GO:0002576

Members (7):
ABCC4, FCER1G, LYN, PLEK, STXBP1, SYK, TPH1
